Organism: Homo sapiens
Source: Enrichr library GWAS Catalog 2025
Set type: genes mapped to variants associated with a trait
Resource: https://www.ebi.ac.uk/gwas

Genes (9):
- PDGFRB (platelet derived growth factor receptor beta)
- F5 (coagulation factor V)
- JMJD1C (jumonji domain containing 1C)
- SERPINE2 (serpin family E member 2)
- VEGFA (vascular endothelial growth factor A)
- ABO (ABO, alpha 1-3-N-acetylgalactosaminyltransferase and alpha 1-3-galactosyltransferase)
- VLDLR (very low density lipoprotein receptor)
- ZFPM2 (zinc finger protein, FOG family member 2)
- PCSK6 (proprotein convertase subtilisin/kexin type 6)

Set: CYTOKINE NETWORK LEVELS (MULTIVARIATE ANALYSIS)
